Organism: Xenopus tropicalis
Source: Alliance of Genome Resources disease annotations
Evidence codes: IEA electronic annotation

Associated genes (2):
- cdh3 (cadherin 3): implicated via orthology, IEA based on CDH1 (Hsa)
- cdh1 (cadherin 1, type 1): implicated via orthology, IEA based on CDH1 (Hsa)

Disease: blepharocheilodontic syndrome 1
A blepharocheilodontic syndrome that has material basis in heterozygous mutation in the CDH1 gene on chromosome 16q22.
Identifier: DOID:0080345
Synonyms: BCDS1
Parent terms: is a blepharocheilodontic syndrome
